Relations of Homo sapiens AP5Z1 in curated interaction databases, through Pathway Commons

AP5Z1 interacts with AP5S1 (BioGRID) [PMID 33961781]; BAG1 (BioGRID) [PMID 33961781]; BAG2 (BioGRID) [PMID 33961781]; BAG3 (BioGRID) [PMID 33961781]; BAG5 (BioGRID) [PMID 33961781]; BUB1B (IntAct/BioGRID) [PMID 32707033]; C9orf78 (BioGRID) [PMID 35241646]; CXCR4 (BioGRID) [PMID 33961781]; FOXK1 (IntAct/BioGRID) [PMID 25609649]; FPR1 (BioGRID) [PMID 33961781]; GPR182 (BioGRID) [PMID 33961781]; HSPA1A (BioGRID) [PMID 33961781]; HSPA1B (BioGRID) [PMID 33961781]; HSPA2 (BioGRID) [PMID 33961781]; HSPA4 (BioGRID) [PMID 33961781]; HSPA7 (BioGRID) [PMID 33961781]; HSPA8 (BioGRID) [PMID 33961781]; IRF2 (IntAct/BioGRID) [PMID 21903422]; LYPD4 (IntAct/BioGRID) [PMID 28514442, 33961781]; MDFI (IntAct/BioGRID/HPRD) [PMID 16189514]; NPTN (BioGRID) [PMID 33961781]; NUP93 (IntAct/BioGRID) [PMID 32296183]; PRKAA1 (BioGRID) [PMID 33961781]; PRKAB1 (BioGRID) [PMID 33961781]; PTH2R (BioGRID) [PMID 33961781].
AP5Z1 interacts with RIGI (BioGRID) [PMID 32513696]; RIN3 (BioGRID) [PMID 32552912]; SAYSD1 (BioGRID) [PMID 33961781]; SPG11 (BioGRID) [PMID 33961781]; STUB1 (BioGRID) [PMID 33961781]; TUSC2 (BioGRID) [PMID 33961781]; YWHAB (IntAct) [PMID 15324660].
AP5Z1 is in a complex with AP5B1 (IntAct/CORUM) [PMID 10611976, 14681455, 22022230, 23167973, 23825025]; AP5M1 (IntAct/CORUM) [PMID 10611976, 14681455, 22022230, 23167973, 23825025]; AP5S1 (IntAct/CORUM) [PMID 10611976, 14681455, 22022230, 23167973, 23825025]; SPG11 (CORUM) [PMID 23825025]; ZFYVE26 (CORUM) [PMID 23825025].